Organism: Homo sapiens
Source: miEAA, miRPathDB GO Molecular function mature

microRNAs (18):
- hsa-miR-193b-3p
- hsa-miR-203a-3p
- hsa-miR-744-5p
- hsa-miR-222-3p
- hsa-miR-18a-5p
- hsa-miR-1181
- hsa-miR-23b-3p
- hsa-miR-625-5p
- hsa-miR-21-5p
- hsa-miR-2277-5p
- hsa-miR-583
- hsa-miR-23a-3p
- hsa-miR-580-3p
- hsa-miR-125b-5p
- hsa-miR-30c-5p
- hsa-miR-149-5p
- hsa-miR-4642
- hsa-miR-33a-5p

microRNA set: nuclear receptor binding
